microRNA set: Ovarian Infertility Genes
Species: Mus musculus
Database: miEAA, miRPathDB WikiPathways mature

microRNAs (4):
- mmu-miR-7578
- mmu-miR-503-5p
- mmu-miR-23b-5p
- mmu-miR-704
